Organism: Caenorhabditis elegans
Source: Gene Ontology annotations
Aspect: cellular component
Evidence codes: IBA biological aspect of ancestor

Genes annotated directly (1):
- ercc-1 (ERCC1-like central domain-containing protein): part of, IBA

GO term: ERCC4-ERCC1 complex
A heterodimeric nucleotide-excision repair complex that has endonuclease activity specific for bubble structures characteristic of certain DNA lesions. The subunits are known as XPF/ERCC4 and ERCC1 in mammals, and Rad1p and Rad10p in S. cerevisiae.
Identifier: GO:0070522
Synonyms: Rad1-Rad10 complex; XPF-ERCC1 complex
Parent terms: is a nucleotide-excision repair complex
